# Abnormality of skeletal maturation

Organism: Homo sapiens
Source: Human Phenotype Ontology gene annotations
Further genes annotated only to more specific terms: 422

The bones of the skeleton undergo a series of characteristic changes in size, shape, and calcification from fetal life until puberty. An abnormality of this process can include delayed or accelerated skeletal maturation, or deviation of some, but not all bones from the expected patterns of maturation.

Genes with this phenotype in their diseases (1):
- POR (cytochrome p450 oxidoreductase): Congenital adrenal hyperplasia due to cytochrome P450 oxidoreductase deficiency (ORPHA:95699, frequent)

Identifier: HP:0000927
Parent terms: is a Abnormal musculoskeletal physiology
Child terms with annotated genes: Delayed skeletal maturation (370); Accelerated skeletal maturation (70); Dysharmonic skeletal maturation (2)
